Organism: Homo sapiens
Source: Probes & Drugs

Targets (6):
- CA12 (carbonic anhydrase 12): biochemical pActivity 6.08
- CA2 (carbonic anhydrase 2): biochemical pActivity 6.16
- CA9 (carbonic anhydrase 9): biochemical pActivity 6.09
- CA7 (carbonic anhydrase 7): biochemical pActivity 6.11
- CA14 (carbonic anhydrase 14): biochemical pActivity 6.11
- CA1 (carbonic anhydrase 1): biochemical pActivity 6.11

Compound: METHYL 3,5-DIHYDROXYBENZOATE
